# NIFEKALANT

Organism: Homo sapiens
Source: Probes & Drugs

Targets (7):
- SLC22A2 (solute carrier family 22 member 2): cellular pActivity 4.99
- SLC47A2 (solute carrier family 47 member 2): cellular pActivity 5.38
- SLC6A4 (solute carrier family 6 member 4): biochemical pActivity 4.8
- ADRB1 (adrenoceptor beta 1): biochemical pActivity 4.58
- KCNH2 (potassium voltage-gated channel subfamily H member 2): biochemical pActivity 5.62
- SLC47A1 (solute carrier family 47 member 1): cellular pActivity 5.96
- PTGS1 (prostaglandin-endoperoxide synthase 1): biochemical pActivity 4.54
